Organism: Mus musculus
Source: miEAA, GO Annotations indirect mature

microRNAs (6):
mmu-miR-19b-3p, mmu-miR-34b-5p, mmu-miR-9-5p, mmu-miR-362-5p, mmu-miR-181a-5p, mmu-miR-301b-3p

microRNA set: long-chain-aldehyde dehydrogenase activity (GO:0050061)
